Organism: Homo sapiens
Source: Harmonizome dataset GO Biological Process Annotations
Set type: biological process
Association: gene-biological process associations from curated gene annotations
Measurement: association by literature curation

Genes (11):
- ALDH4A1 (aldehyde dehydrogenase 4 family member A1)
- GLS (glutaminase)
- GLUD1 (glutamate dehydrogenase 1)
- GLUD2 (glutamate dehydrogenase 2)
- GOT1 (glutamic-oxaloacetic transaminase 1)
- GOT2 (glutamic-oxaloacetic transaminase 2)
- HAAO (3-hydroxyanthranilate 3,4-dioxygenase)
- HTT (huntingtin)
- KMO (kynurenine 3-monooxygenase)
- KYNU (kynureninase)
- SLC1A3 (solute carrier family 1 member 3)

Set: dicarboxylic acid biosynthetic process
The chemical reactions and pathways resulting in the formation of dicarboxylic acids, any organic acid containing two carboxyl (-COOH) groups. (Gene Ontology, GO_0043650)
Link: http://amigo.geneontology.org/amigo/term/GO:0043650
